GO term: cell cycle G2/M phase transition
Species: Sus scrofa
Database: Gene Ontology annotations
Description: The cell cycle process by which a cell in G2 phase commits to M phase.
Identifier: GO:0044839
Parent terms: is a cell cycle phase transition
Child terms with annotated genes: G2/M transition of mitotic cell cycle (23); G2/MI transition of meiotic cell cycle (1)
Aspect: biological process
Evidence codes: IEA electronic annotation

Genes annotated directly (2):
- AKAP8L (A-kinase anchoring protein 8 like): involved in, IEA
- AKAP8 (A-kinase anchoring protein 8): involved in, IEA

Further genes annotated to more specific terms (24):
ARPP19, BIRC5, BRSK2, CDC25A, CDC25C, CDK1, CDK10, CDK2, CDK3, CDK4, CDK6, CHEK2, ENSA, FBXL15, FBXL7, FOXM1, LATS1, MASTL, NDC80, NES, PLK1, TAF2, UBE2A, USP22
